# Urea cycle and metabolism of amino groups

Organism: Homo sapiens
Source: miEAA, miRPathDB WikiPathways mature

microRNAs (7):
hsa-miR-626, hsa-miR-4688, hsa-miR-744-5p, hsa-miR-6743-5p, hsa-miR-92a-1-5p, hsa-miR-4263, hsa-miR-6876-3p
